Gene list: PMC5189935-pmed.1002201.s013.xlsx-HR-HER2- Deletion-13Q22 2 ERBB2
Species: Homo sapiens
Database: Enrichr library Rummagene kinases
Study: PMC5189935
Set type: gene sets mined from supplementary tables of open-access papers
Resource: https://rummagene.com/

Genes (68):
TDRD3, NEK3, RCBTB2, PIBF1, MZT1, ATP7B, CAB39L, LPAR6, RBM26, MYCBP2, BORA, ARL11, SERPINE3, PCDH9, KCTD12, CDADC1, KLF5, PCDH20, TRIM13, HNRNPA1L2, EBPL, VPS36, KLHL1, WDFY2, FBXL3,
TBC1D4, RNASEH2B, PCDH8, CCDC70, POU4F1, EDNRB, DIAPH3, OLFM4, COMMD6, CKAP2, HNRNPA1, THSD1, UTP14C, CYSLTR2, NDFIP2, UCHL3, SUGT1, RCBTB1, RB1, PCDH17, INTS6, SLAIN1, SPRY2, FAM124A, FNDC3A,
SPRYD7, NEK5, KLF12, SETDB2, LMO7, SCEL, DLEU7, CLN5, HNRNPA1L3, DIS3, CNMD, UTP14A, DACH1, OBI1, KPNA3, PHF11, KCNRG, ALG11
